Organism: Xenopus laevis
Source: Alliance of Genome Resources disease annotations
Evidence codes: IEA electronic annotation

Associated genes (2):
- best1.L (bestrophin 1 L homeolog): implicated via orthology, IEA based on BEST1 (Hsa)
- best1.S (bestrophin 1 S homeolog): implicated via orthology, IEA based on BEST1 (Hsa)

Disease: bestrophinopathy
A macular degeneration that is characterized by central vision loss, an absent electrooculogram light rise and a reduced electroretinogram, has material basis in autosomal recessive inheritance of homozygous or compound heterozygous mutation in the BEST1 gene on chromosome 11q12.
Identifier: DOID:0050662
Synonyms: ARB; autosomal recessive bestrophinopathy
Parent terms: is a macular degeneration; is a retinal disease; is a Hereditary Eye Diseases
